Organism: Homo sapiens
Source: Harmonizome
Chemical ligand-receptor interactions curated by experts

ESR1, ESR2 (lasofoxifene)
GPR119 (compound 3j [PMID:21444206])
KCNJ2, KCNJ4 (spermidine; A triamine that is the 1,5,10-triaza derivative of decane. (Chemical Entities of Biological Interest Ontology, CHEBI_16610))
HTR1B ((-)-pindolol; A member of the class of indols which is the 2-hydroxy-3-(isopropylamino)propyl ether derivative of 1H-indol-4-ol. (Chemical Entities of Biological Interest Ontology, CHEBI_8214))
TACR1, TACR2, TACR3 (SCH 206272)
PTGIR (ONO-1301)
DOT1L (SGC0946)
P2RY11, TRPM2 (NAADP)
PGR (ulipristal acetate; A 20-oxo steroid obtained by acetylation of the 17-hydroxy group of (11beta,17alpha)-17-acetyl-11-[4-(dimethylamino)phenyl]-3-oxoestra-4,9-dien-17-ol (ulipristal). A selective progesterone receptor modulator, which is employed as an emergency contraceptive. (Chemical Entities of Biological Interest Ontology, CHEBI_71025))
DRD1, DRD5, KCNJ4, KCNJ6 (SCH-23390; A benzazepine that is 2,3,4,5-tetrahydro-3-benzazepine bearing a phenyl substituent at position 1, a methyl substituent at position 3, a chloro substituent at position 7 and a hydroxy substituent at position 8. (Chemical Entities of Biological Interest Ontology, CHEBI_73297))
ADORA1, ADORA2A, ADORA3 (MRS1041)
GRM2 (compound 14c [PMID:18812259])
GNRHR (WAY-207024)
LPAR1, LPAR2 (BrP-LPA)
ADRA2B (pentoxifylline)
HTR1D, HTR5A (lysergic acid; An ergoline alkaloid comprising 6-methylergoline having additional unsaturation at the 9,10-position and a carboxy group at the 8-position. (Chemical Entities of Biological Interest Ontology, CHEBI_6604))
ABCA1 (probucol)
GALR1, GALR2 (GALP(1-32) (human))
HTR1B, HTR1D, HTR1E (lysergol; An alkaloid of the ergoline family that occurs as a minor constituent in some species of fungi and in the morning glory family of plants. Its structure is that of ergoline with a methyl group at N-6 and a beta-hydroxymethyl substituent at C-8. (Chemical Entities of Biological Interest Ontology, CHEBI_60528))
SLC12A3 (chlorothiazide; 4H-1,2,4-benzothiadiazine 1,1-dioxide in which the hydrogen at position is substituted by chlorine and that at position 7 is substituted by a sulfonamide group. A diuretic, it is used for treatment of oedema and hypertension. (Chemical Entities of Biological Interest Ontology, CHEBI_3640))
KCNA1, KCNA5, KCNA7, KCNC1 (flecainide)
IL2RA (daclizumab)
CHRM1, CHRM2, CHRM3, CHRM4, CHRM5 (atropine; A racemate composed of equimolar concentrations of (S)- and (R)-atropine . It is obtained from deadly nightshade (Atropa belladonna) and other plants of the family Solanaceae. (Chemical Entities of Biological Interest Ontology, CHEBI_16684))
GRM1 (A-794282)
NPY2R (NPY-(22-36) (pig))
CHRM1, CHRM2, CHRM3, CHRM4 (WIN 62 577)
EP300, KAT2B (epigallocatechin-3-gallate; A gallate ester obtained by the formal condensation of gallic acid with the (3R)-hydroxy group of (-)-epigallocatechin. (Chemical Entities of Biological Interest Ontology, CHEBI_4806))
ABL1 (imatinib)
SLC6A2, SLC6A3, SLC6A4 (desvenlafaxine)
PDE5A, SLCO1B1, SLCO1B3 (sildenafil)

Collection: Guide to Pharmacology Chemical Ligands of Receptors
